# DNA replication proofreading

Organism: Homo sapiens
Source: Gene Ontology annotations
Aspect: biological process
Evidence codes: IBA biological aspect of ancestor; IDA direct assay; IMP mutant phenotype

Correction of replication errors by DNA polymerase using a 3'-5' exonuclease activity.

Genes annotated directly (3):
- POLD1 (DNA polymerase delta 1, catalytic subunit): involved in, IBA
- POLE (DNA polymerase epsilon, catalytic subunit): involved in, IBA
- POLG (DNA polymerase gamma, catalytic subunit): involved in, IMP PMID:11897778; IDA PMID:37202477

Identifier: GO:0045004
Parent terms: is a DNA repair; is a DNA-templated DNA replication maintenance of fidelity
